# periventricular stratum of r10BM

Organism: Mus musculus
Source: Enrichr library Allen Brain Atlas
Set type: genes expressed above or below the brain average in a brain structure
Resource: http://www.brain-map.org/

Up-regulated or higher (301):
A4galt, Abca7, Abcb11, Abcc2, Abhd11, Acadl, Acads, Acly, Acot8, Adam19, Adamts16, Adamts20, Adamts6, Adgrf1, Adra1d, Agbl1, Agtr2, Ak3, Ano10, Ano2, Anxa2, Anxa4, Anxa5, Arg1, Arl5a,
Ascc1, B4galt5, Bahcc1, Baz2b, Bcam, Bdkrb2, Blmh, Bmper, Bpnt2, Brdt, Btbd1, C16ORF13, C17ORF62, C17ORF75, C1ORF53, C2cd2, C5ar1, C9orf72, C9ORF89, Calcb, Calhm4, Capn1, Cast, Cbfb, Cd109,
Cda, Cdc14a, Cdkn2b, Cenpp, Cep290, Cep350, Chic2, Chodl, Clcn5, Cldn12, Cldnd1, Clybl, Cnmd, Col5a3, Cpt1a, Cradd, Crat, Creb3l1, Csnk1d, Cst11, Cxcl10, Cyb5r1, Cyp26b1, CYP2C9, Dcn,
Dcps, Ddx10, Dgkq, Dhrs13, Dhx29, Dnai3, Dnaja1, Dnajb7, Dnajc25, Dpysl4, Dtnbp1, Edil3, Efhd1, Eif4enif1, Elf4, Elovl1, Endog, Eno4, Entrep1, Etfdh, Fam149a, Fam76b, Fech, Fgb, Fgf13,
Fgf20, Fggy, Fktn, Frs3, Gabra6, Gatad1, Gcnt3, Gga3, Gja8, Gmppb, Golph3l, Gpr150, Gpr62, Grin3b, Gyg1, H1f8, Hars2, Haus1, Hcrtr2, Hlx, Hoxa2, Hoxb4, Hoxb5, Hoxd4, Hspb1,
Hspb6, Hspb8, Idh1, Il6st, Insl6, Irak3, Irf1, Itga3, Itgb1, Itpr3, Kcna5, Kcng1, Kcnj14, Kctd8, KIAA1377, Klhl15, Krt32, Lamp1, Layn, Lcmt2, Lgals1, Lmo2, LOC100132146, Lrp2, Lrrc10b,
Lrrc34, Lypla1, Mab21l2, Map2k3, Map4k2, Mcam, Mcf2, Med8, Metap1, Mmp27, Mpz, Mpzl2, Mrpl19, Mrpl35, Mrpl54, Msh6, Msn, Mtbp, Mtf2, Myom2, Ncoa4, Ndufc1, Nfatc2ip, Nfe2l2, Ninj1,
Nox1, Npc1l1, Nsdhl, Nsfl1c, Nsmce1, Nudt12, Nus1, Odad2, Onecut2, Oxa1l, P2rx5, Pafah1b3, Paqr4, Pcbp3, Pde4b, Pde7a, Pex11b, Pfn4, Pik3cb, Pip4p2, Plaa, Pou4f1, Ppp1ca, Ppp1r3f, Pros1,
Prps1l1, Prune2, Psenen, Pgf, Ptpn18, Ptprcap, Ptprt, Rab11fip5, Rab39b, Rabl3, Rarres1, Rb1cc1, Rbm3, Rere, Rhag, Rims4, Runx1, Ryk, S100a10, Sack1e, Samd3, Saxo1, Scnn1g, Sdhd, Sec24a,
Sell, Sema3c, SERPINA3, Setbp1, Sfmbt2, Sfn, Skp2, Slc10a4, Slc18a3, Slc22a13, Slc35b2, Slc45a3, Slc5a1, Slc5a7, Slc6a15, Slc7a6os, SLCO6A1, Snx22, Snx32, Sprr1a, Srprb, Sspo, Stat3, Stil, Stk32a,
Stk38l, Susd2, Sync, Synj2bp, Taf1d, TAS2R4, Tbck, Tcf19, Tfe3, Them4, Tmco1, Tmem87b, Top2a, Traf5, Trappc1, Troap, Tsc22d4, Tspan17, Tspyl5, Ttbk2, TTC30A, Ttc34, Ttll6, Ttll9, Tubb1,
Txnrd1, Ubqlnl, Ubxn10, Ubxn7, Uck1, Ufd1, Unc13c, Unc93a, Urod, Uros, Uso1, Utp3, Utp6, Vit, Vrtn, Vsx2, Wdr45, Wnt7a, Wnt8b, Xcl1, Xk, Zbtb8os, Zfc3h1, Zfp2, Zfp474,
ZNF408

Down-regulated or lower (300):
Mrpl16, C17ORF58, Trim60, C9ORF135, Smyd1, Kcnk5, Las1l, Septin12, Tdrd5, Fgg, Cpt1b, Mtnr1b, Larp4b, Cspg4, KIAA1804, Acss1, Gucy2f, Calhm2, Rbm12, Myl6b, Cxcl17, Cenpm, Spaca1, B3gat1, Gli1,
Gga1, Fbxo43, Haao, SLFN12L, Procr, C1ORF194, C19ORF70, Flot1, Kcnk4, Tmem167b, Ces5a, Dhx32, Papss1, Cd69, Med13l, Cxxc1, Rsl24d1, Noc4l, Muc20, Tigd3, Isca1, Vmo1, Fbh1, Gpc2, Dennd1c,
Foxj3, LOC100129520, Upp1, Capn13, Lsm1, Eif4e, Zfp692, Bcap29, Or9q1, C12ORF71, Ptges2, Rin1, Eri2, Gal3st1, Fkbp14, Aebp2, Nusap1, Cars1, C1qtnf2, Dph3, Nfkbid, Echdc1, Klrg1, Rbm28, Lhpp,
Zc3h10, Rpe, Rpain, Aasdh, Fam161b, Ndufaf3, Sult2b1, Adra2c, Matr3, Fkbp11, Lrrc1, Tsnaxip1, Pbk, Plag1, Dnmt3l, Trit1, Tert, Ndc80, Rrh, Il23r, B9d2, Fga, ZNF275, Bbs9, Hoxb1,
Chl1, C14ORF105, Cwc27, Or51i1, Tcp11l2, Ccdc68, Hsf5, Nags, Trim55, C10ORF82, Naa35, Etv1, Cltrn, Chd1l, Polr2d, Fam32a, Mindy2, Agxt, Mmp8, Mrpl30, Tifa, Ido2, Tmem71, Nfe2, Arhgef5,
Or1n2, Cdc6, Cd7, Abra, Mettl25b, Ppef2, Lyg2, Pwwp2b, C1ORF177, Sh3bp2, Kbtbd4, Sf3b3, Hsd17b1, Asb12, Adamts3, Il36b, Xcr1, Crip3, Cbx7, Atf7ip2, CCDC169-SOHLH2, Ltb4r1, Prss58, Airim, Castor1,
C6ORF47, Tmem150a, C8g, Trip13, C19ORF45, Cdcp2, Dclk1, Sult1c2, Apoh, Myo5c, Prss41, Tktl2, Npl, Hltf, Serpina7, Fam167b, Nrk, Cps1, Rrp1b, Il9r, Ptprn2, Ovgp1, Obscn, Ing2, Mprip,
Cd40, Nxt1, Hycc2, Tmc3, Zfp551, Ccdc17, Ninl, Tnfsf4, Cpn1, Sowahd, LOC100506944, Mad2l1bp, C1rl, Grk4, Papss2, Slc39a8, Ca5a, Slc66a2, Sult1b1, Stk26, Lyrm2, Agxt2, Zfp46, Srsf11, Acad8,
Klhdc9, Tmem164, Myo15a, Mccc2, Blk, Dcakd, Atf7ip, C10ORF32, Scly, Zfp287, Inpp5d, Chaf1a, Nono, Slc75a1, Cd3d, Inha, Cdk5r2, Dcaf13, Tuft1, Tfeb, Ambp, Zfp36, Tbpl2, Psmc3ip, Upb1,
Megf6, Lmln, Olfml3, Klhl30, Azgp1, AIM1, Tbc1d16, Zc3h12a, Tram1, Apip, Cmklr2, Zfp28, Pmvk, Alg8, Actl7a, C11ORF68, Otos, Fmo2, Zgpat, Lpxn, Mmp12, Dhrs7b, Sspn, Krt82, Med9,
HLA-A, Rilpl2, C17ORF97, Izumo3, Trim50, Tdrd1, Ttn, Plcl2, C16ORF70, Mrps16, Lect2, Large2, Mpl, Eng, Gatd1, CES3, Cpxm2, Lemd2, Clip1, Zfand6, C17ORF67, Rapgef3, Grxcr1, Trim6, Ikbip,
Kcnn4, Cd63, Ip6k3, Cxcr6, Mmadhc, Guf1, Lnx2, C11ORF88, Tmem116, Gulp1, Mboat2, St6galnac1, Slc17a3, Polg2, Sirt7, Mmp10, Rnase1, Wdr37, ZNF416, Scn3a, Apba3, Zfp473, Ccdc110, Zkscan17, Tnfrsf13c
